Gene set: Bacteria Translocation
Species: Homo sapiens
Database: Enrichr library Enrichr Users Contributed Lists 2020
Set type: gene lists contributed by users
Resource: https://maayanlab.cloud/Enrichr

Genes (383):
NIPAL1, ZNF846, OR1D4, OCIAD2, GAPT, CNST, TMEM65, DTNA, LCA5, OR8K5, ANAPC16, CCDC154, PRRC1, ZSCAN5DP, CCDC107, DNHD1, TRIM49C, TRIM43B, OR1D2, RIBC1, CDC20B, YDJC, OR5T2, EVI5, TMEM72,
KANK4, PLD6, CIB4, SAMD3, NADK2, IGSF5, GRXCR2, SLC47A2, DPPA2, SLC47A1, FAM117B, COMMD6, DHTKD1, TRIM49D2, SYDE1, ZSCAN5B, AMMECR1L, KIAA1958, EML5, FBXO15, CCDC17, TAPT1, EMC2, STRN, NFAM1,
VMA12, NCCRP1, PWWP2B, ZCWPW2, MTHFR, OR6B3, MEIG1, ZNF804A, SCEL, SPACA4, SAMD10, IST1, ZNF362, SYNE4, MAF1, ANKRD23, FAM167A, NPS, MNDA, FBXO47, KIF18B, CENPP, CCNYL3, CDC42EP5, DSEL,
CCDC138, CCNYL2, TICAM1, SACK1G, TMEM17, CCDC12, IL34, TOP3B, OR51B2, FBLN7, PRIMA1, MATN3, MUC20, COL6A3, FLCN, SLC26A11, PPP1R1C, MIB2, AMOTL1, SPATA25, ROPN1B, LYRM9, CD300LG, DACT3, MS4A4A,
NANP, CLASP1, TXNDC16, OR8U1, EGFLAM, SAYSD1, CCDC112, GPX8, OTOP1, ZSCAN5C, KLHL33, GTSF1L, RUNDC1, SHISA4, ZPBP2, DCP1B, KLHDC8B, MANEAL, CCNYL1, ANO6, NDEL1, FBXO48, FMC1-LUC7L2, BSX, NICN1,
IRAK1BP1, HORMAD2, SLFNL1, IGFL3, IL17RE, SLC38A9, LIX1, FBXO16, RDH10, GP1BB, ABHD16B, STRCP1, OR2L3, MXRA7, FREM1, OR1D5, ERICH1, MAMDC4, ASB11, ZNF709, BANF2, UNC45B, PIK3R6, ABHD12B, FAM24B,
CLEC14A, CILP2, ZSCAN5A, ATAD5, ROPN1, CPSF4L, TEKTL1, HRC, ACOT1, COA5, ASB15, TRIM64C, RPL22L1, OR4C6, SRFBP1, CHMP7, CDRT4, TTC39B, SNX31, JSRP1, RPL24, ARX, PDZD4, PYHIN1, FAM3D,
TRIM49B, BPIFA3, HNRNPM, SH2D5, CEP120, GPC2, CCDC13, LSM14B, DEDD2, SSBP4, SH3D19, TOMM20, LRIT3, MS4A4E, LCA5L, ITPRIPL1, DEDD, ASPRV1, CNBD1, OIT3, BRF1, LRBA, MOSPD2, TPRG1L, WBP2NL,
SECISBP2, FAM43B, SYNE3, TRIM43, LRRN4, CA9, SESN3, KY, LYPD2, OR6B2, UBQLNL, OR2L5, LRRC45, MIER3, PANX3, OR4C16, OR2L2, MVB12A, VWA3B, ASB6, E2F7, ATP6V0E2, UBE2F, PACRGL, TMED6,
RNF149, OR5M11, NKD1, ANGPTL4, TRIM49, TRIM77, CCDC50, TMCC3, CDC50B, LZTS2, GKN2, IGFL2, TRAM1L1, CLYBL, MATN1, OR10V1, LRRC34, TAOK2, HDGFL1, LYPD4, SACK1C, XRRA1, STT3B, CST11, KRTCAP2,
ACOT2, CIMAP1C, LURAP1L, ANKAR, UNC13D, TMEM200C, RNF38, NOXO1, OR8U9, TAF12, CHAF1A, CLDN7, FAM170B, TRIM49D1, PPP1R14D, XIRP1, OR2L8, OR6Y1, TRIM51, FAM163B, SEPTIN10, HSCB, STRC, FAM24A, VKORC1L1,
EME1, OR4S2, NOP9, CAMP, KRT74, WIPF2, ZNF831, SLC38A11, TCF23, CLEC4D, LIN54, ANKRD46, KRT28, MARVELD2, FMR1NB, MISP, TMEM200B, S100Z, FAM76A, OR52A5, IGSF11, WNT9A, TMEM229B, CDPF1, JAM2,
RUNDC3B, CLVS2, TMC4, SPTSSA, C1QL2, SCFD2, COX7B2, CISD2, NFATC4, RNF168, RNF187, GIMAP1, TBC1D5, CYB5D2, TRIM71, NPAS2, DRGX, TMEM37, OR4D2, TRIM64, SPATA4, OR10AD1, TMEM161B, BROX, SAMD7,
LCP1, KLK9, MEI1, TTC24, HDX, R3HDML, MBLAC2, TTC14, OR10A2, GIMAP7, TRIM67, CALML4, TAMM41, NLRP4, ALG14, SMIM14, DAW1, CCDC122, CPLX3, DCST2, ROMO1, OR4C11, IGFL4, RBM46, TOR1AIP2,
TRIM64B, NT5M, IER3, MRPL10, ANKRD35, ZNRF4, DENND2C, FAM53A, NDUFS7, TMEM64, NRBP2, OR10A5, TMEM68, SLC36A1, MADCAM1, TRIM51G, DCDC2B, ZNF800, TAF1B, ARRDC4, FMC1, BPIFA2, RGMB, MFSD12, RAB11FIP3,
COMMD7, SSU72, UTF1, PHF13, FNDC7, SPTSSB, OTOS, FAM81A
